Curated Gene Ontology annotations of one organism
Evidence codes: ISS sequence or structural similarity

DNA binding, bending (molecular function, GO:0008301)
- N305_03067 (High mobility group protein B2): enables, ISS
- N305_05450 (High mobility group protein B3): enables, ISS
- N305_11999 (HMG box domain-containing protein): enables, ISS

DNA-binding transcription factor binding (molecular function, GO:0140297)
- N305_08032 (Eukaryotic translation initiation factor 4E): enables, ISS
- N305_05394 (c-SKI SMAD4-binding domain-containing protein): enables, ISS

G protein-coupled receptor activity (molecular function, GO:0004930)
- N305_03274 (G-protein coupled receptors family 1 profile domain-containing protein): enables, ISS

alpha-actinin binding (molecular function, GO:0051393)
- N305_09570 (Alpha-actinin-1): enables, ISS

bubble DNA binding (molecular function, GO:0000405)
- N305_11999: enables, ISS

calcium ion binding (molecular function, GO:0005509)
- N305_08612 (Troponin C, slow skeletal and cardiac muscles): enables, ISS

carbon monoxide binding (molecular function, GO:0070025)
- N305_13955 (Myoglobin): enables, ISS

choline O-acetyltransferase activity (molecular function, GO:0004102)
- N305_06060 (Choline O-acetyltransferase): enables, ISS

cis-regulatory region sequence-specific DNA binding (molecular function, GO:0000987)
- N305_03067: enables, ISS

core promoter sequence-specific DNA binding (molecular function, GO:0001046)
- N305_08008 (Aryl hydrocarbon receptor repressor): enables, ISS

enzyme binding (molecular function, GO:0019899)
- N305_08032: enables, ISS

eukaryotic initiation factor 4G binding (molecular function, GO:0031370)
- N305_08032: enables, ISS

four-way junction DNA binding (molecular function, GO:0000400)
- N305_03067: enables, ISS
- N305_05450: enables, ISS
- N305_11999: enables, ISS

nuclear estrogen receptor activity (molecular function, GO:0030284)
- N305_01685 (Estrogen receptor): enables, ISS

oxygen binding (molecular function, GO:0019825)
- N305_13955: enables, ISS

peptide hormone binding (molecular function, GO:0017046)
- N305_03274: enables, ISS

protein domain specific binding (molecular function, GO:0019904)
- N305_05394: enables, ISS

protein heterodimerization activity (molecular function, GO:0046982)
- N305_08008: enables, ISS

protein homodimerization activity (molecular function, GO:0042803)
- N305_09570: enables, ISS
- N305_05394: enables, ISS
- N305_14752 (Rhodopsin): enables, ISS

sequence-specific DNA binding (molecular function, GO:0043565)
- N305_05394: enables, ISS

supercoiled DNA binding (molecular function, GO:0097100)
- N305_11999: enables, ISS

transcription corepressor activity (molecular function, GO:0003714)
- N305_03614 (Histone deacetylase 3): enables, ISS

transmembrane signaling receptor activity (molecular function, GO:0004888)
- N305_03274: enables, ISS

tyrosine 3-monooxygenase activity (molecular function, GO:0004511)
- N305_09804 (Tyrosine 3-monooxygenase): enables, ISS

vinculin binding (molecular function, GO:0017166)
- N305_09570: enables, ISS
- N305_04699 (Paxillin): enables, ISS

voltage-gated monoatomic ion channel activity (molecular function, GO:0005244)
- N305_03683 (Tyrosine-protein kinase receptor): enables, ISS

apical part of cell (cellular component, GO:0045177)
- N305_02540 (Alpha-1,4 glucan phosphorylase): located in, ISS (part of retinal ganglion cell)
- N305_01366 (Orexin receptor type 2): located in, ISS (part of proventriculus; part of mesentery of jejunum; part of ileal epithelium; part of caecum epithelium; part of nerve fiber)

axon (cellular component, GO:0030424)
- N305_08045 (Neuronal acetylcholine receptor subunit alpha-7): located in, ISS (part of midbrain; part of diencephalic nucleus; part of neuropil)

bicellular tight junction (cellular component, GO:0005923)
- N305_09570: located in, ISS

brush border (cellular component, GO:0005903)
- N305_02714 (Vinculin): located in, ISS

cell body (cellular component, GO:0044297)
- N305_11456 (Actin, aortic smooth muscle): located in, ISS (part of mesenchymal stem cell)

cell leading edge (cellular component, GO:0031252)
- N305_09570: located in, ISS
- N305_10840 (Cysteine and glycine-rich protein 1): located in, ISS

chromatin (cellular component, GO:0000785)
- N305_03067: located in, ISS

cytoplasm (cellular component, GO:0005737)
- N305_09804: located in, ISS (part of adrenal medulla)
- N305_11456: located in, ISS (part of mesenchymal stem cell)
- N305_03067: located in, ISS
- N305_06806 (Glucocorticoid receptor): located in, ISS
- N305_08045: located in, ISS (part of midbrain; part of diencephalic nucleus; part of neuropil)
- N305_13955: located in, ISS (part of pigmented layer of retina; part of outer plexiform layer of retina; part of retinal ganglion cell; part of camera-type eye photoreceptor cell)
- N305_08032: located in, ISS
- N305_10840: located in, ISS
- N305_09588 (Eukaryotic translation initiation factor 2 subunit 1): located in, ISS

cytoskeleton (cellular component, GO:0005856)
- N305_14864 (Actin, cytoplasmic 1): located in, ISS

dendrite (cellular component, GO:0030425)
- N305_08045: located in, ISS (part of midbrain; part of diencephalic nucleus; part of neuropil)

dense body (cellular component, GO:0097433)
- N305_14864: located in, ISS
- N305_09570: located in, ISS
- N305_07375 (Desmin): located in, ISS

extracellular region (cellular component, GO:0005576)
- N305_03067: located in, ISS
- N305_02990 (Growth/differentiation factor 8): located in, ISS
- N305_07422 (Thyroglobulin type-1 domain-containing protein): located in, ISS
- N305_02512 (Ribosome receptor lysine/proline rich domain-containing protein): located in, ISS
- N305_08689 (Prolactin): located in, ISS

filopodium (cellular component, GO:0030175)
- N305_11456: located in, ISS (part of mesenchymal stem cell)

focal adhesion (cellular component, GO:0005925)
- N305_14864: located in, ISS
- N305_09570: located in, ISS
- N305_04699: located in, ISS
- N305_10840: located in, ISS

inner dense plaque of desmosome (cellular component, GO:0090637)
- N305_09570: located in, ISS
- N305_02714: located in, ISS

intermediate filament (cellular component, GO:0005882)
- N305_07375: located in, ISS

lamellipodium (cellular component, GO:0030027)
- N305_11456: located in, ISS (part of mesenchymal stem cell)
- N305_09570: located in, ISS

lateral plasma membrane (cellular component, GO:0016328)
- N305_09570: located in, ISS

nucleus (cellular component, GO:0005634)
- N305_03067: located in, ISS
- N305_06806: located in, ISS
- N305_08146 (Actin-related protein 6): located in, ISS
- N305_01685: located in, ISS (part of left ovary; part of germinal epithelium of ovary; part of primordial ovarian follicle; part of granulosa cell layer; part of right ovary)
- N305_05394: located in, ISS

outer dense plaque of desmosome (cellular component, GO:0090636)
- N305_09570: located in, ISS
- N305_02714: located in, ISS

perikaryon (cellular component, GO:0043204)
- N305_08045: located in, ISS (part of midbrain; part of diencephalic nucleus; part of neuropil)

perinuclear region of cytoplasm (cellular component, GO:0048471)
- N305_02540: located in, ISS (part of inner nuclear layer of retina)
- N305_08032: located in, ISS
- N305_02512: located in, ISS
- N305_01366: located in, ISS (part of proventriculus; part of mesentery of jejunum; part of ileal epithelium; part of caecum epithelium; part of nerve fiber)

photoreceptor outer segment (cellular component, GO:0001750)
- N305_14752: located in, ISS (part of retina)

plasma membrane (cellular component, GO:0005886)
- N305_14864: located in, ISS
- N305_03274: located in, ISS
- N305_02714: located in, ISS
- N305_07973 (Protein kinase C alpha type): located in, ISS
- N305_04699: located in, ISS

sarcolemma (cellular component, GO:0042383)
- N305_09570: located in, ISS

secretory granule (cellular component, GO:0030141)
- N305_02512: located in, ISS

smooth muscle dense body (cellular component, GO:0030486)
- N305_09570: located in, ISS

stress fiber (cellular component, GO:0001725)
- N305_09570: located in, ISS
- N305_04699: located in, ISS
- N305_10840: located in, ISS

terminal web (cellular component, GO:1990357)
- N305_09570: located in, ISS
- N305_02714: located in, ISS

transcription regulator complex (cellular component, GO:0005667)
- N305_08008: part of, ISS
- N305_05394: part of, ISS

zonula adherens (cellular component, GO:0005915)
- N305_09570: located in, ISS
- N305_02714: located in, ISS

DNA geometric change (biological process, GO:0032392)
- N305_03067: involved in, ISS
- N305_05450: involved in, ISS
- N305_11999: involved in, ISS

activation of GTPase activity (biological process, GO:0090630)
- N305_03177 (Syndecan): involved in, ISS

calcium-mediated signaling (biological process, GO:0019722)
- N305_03274: involved in, ISS

chondrocyte development (biological process, GO:0002063)
- N305_08027 (receptor protein serine/threonine kinase): involved in, ISS

courtship behavior (biological process, GO:0007619)
- N305_09804: involved in, ISS

defense response to Gram-negative bacterium (biological process, GO:0050829)
- N305_03067: involved in, ISS

defense response to Gram-positive bacterium (biological process, GO:0050830)
- N305_03067: involved in, ISS

endochondral bone morphogenesis (biological process, GO:0060350)
- N305_06721 (Bone morphogenetic protein receptor type-2): involved in, ISS
- N305_08027: involved in, ISS

epithelial to mesenchymal transition involved in endocardial cushion formation (biological process, GO:0003198)
- N305_02512: involved in, ISS

grooming behavior (biological process, GO:0007625)
- N305_09804: involved in, ISS

inflammatory response to antigenic stimulus (biological process, GO:0002437)
- N305_03067: involved in, ISS

light absorption (biological process, GO:0016037)
- N305_14752: involved in, ISS

mRNA stabilization (biological process, GO:0048255)
- N305_06983 (Glucagon / GIP / secretin / VIP family domain-containing protein): involved in, ISS

mesenchyme migration (biological process, GO:0090131)
- N305_11456: involved in, ISS

muscle cell proliferation (biological process, GO:0033002)
- N305_02990: involved in, ISS

negative regulation of DNA-templated transcription (biological process, GO:0045892)
- N305_08008: involved in, ISS
- N305_05394: involved in, ISS

negative regulation of appetite (biological process, GO:0032099)
- N305_11001 (Glucagon / GIP / secretin / VIP family domain-containing protein): involved in, ISS

negative regulation of chondrocyte proliferation (biological process, GO:1902731)
- N305_08027: involved in, ISS

negative regulation of gene expression (biological process, GO:0010629)
- N305_03067: involved in, ISS
- N305_09945 (Hepatocyte growth factor): involved in, ISS (occurs in skeletal muscle satellite cell); involved in, ISS

negative regulation of myoblast proliferation (biological process, GO:2000818)
- N305_02990: involved in, ISS

negative regulation of satellite cell differentiation (biological process, GO:1902725)
- N305_12983 (Glypican-1): involved in, ISS
- N305_09945: involved in, ISS
- N305_03177: involved in, ISS
- N305_02990: involved in, ISS

negative regulation of skeletal muscle satellite cell proliferation (biological process, GO:1902723)
- N305_12983: involved in, ISS
- N305_03177: involved in, ISS
- N305_02990: involved in, ISS

positive regulation of cartilage development (biological process, GO:0061036)
- N305_06721: involved in, ISS
- N305_08027: involved in, ISS

positive regulation of gene expression (biological process, GO:0010628)
- N305_11456: involved in, ISS (has input UniProtKB:E1C3A6)
- N305_03067: involved in, ISS
- N305_09945: involved in, ISS (occurs in skeletal muscle satellite cell); involved in, ISS
- N305_01685: involved in, ISS

positive regulation of protein localization to plasma membrane (biological process, GO:1903078)
- N305_03177: involved in, ISS

positive regulation of protein phosphorylation (biological process, GO:0001934)
- N305_09945: involved in, ISS (occurs in skeletal muscle satellite cell)

positive regulation of protein tyrosine kinase activity (biological process, GO:0061098)
- N305_03177: involved in, ISS

positive regulation of skeletal muscle satellite cell differentiation (biological process, GO:1902726)
- N305_12983: involved in, ISS

positive regulation of skeletal muscle satellite cell proliferation (biological process, GO:1902724)
- N305_12983: involved in, ISS
- N305_09945: involved in, ISS

prolactin secretion (biological process, GO:0070459)
- N305_06983: involved in, ISS

protein homotrimerization (biological process, GO:0070207)
- N305_14752: involved in, ISS

proteoglycan biosynthetic process (biological process, GO:0030166)
- N305_06721: involved in, ISS
- N305_08027: involved in, ISS

regulation of dendrite extension (biological process, GO:1903859)
- N305_03683: involved in, ISS

regulation of neurogenesis (biological process, GO:0050767)
- N305_03067: involved in, ISS

regulation of protein localization to plasma membrane (biological process, GO:1903076)
- N305_03177: involved in, ISS

regulation of stem cell proliferation (biological process, GO:0072091)
- N305_03067: involved in, ISS

response to cold (biological process, GO:0009409)
- N305_05697 (Heat shock 70 kDa protein): involved in, ISS
- N305_06754 (60 kDa heat shock protein, mitochondrial): involved in, ISS

response to growth hormone (biological process, GO:0060416)
- N305_09804: involved in, ISS (occurs in brain)
- N305_06060: involved in, ISS (occurs in cholinergic neuron; occurs in spinal cord)

response to heat (biological process, GO:0009408)
- N305_06806: involved in, ISS
- N305_05697: involved in, ISS

response to lipopolysaccharide (biological process, GO:0032496)
- N305_03067: involved in, ISS

sarcomere organization (biological process, GO:0045214)
- N305_09570: involved in, ISS (occurs in skeletal muscle myoblast)

skeletal muscle fiber development (biological process, GO:0048741)
- N305_09570: involved in, ISS (occurs in skeletal muscle myoblast)

skeletal muscle satellite cell migration (biological process, GO:1902766)
- N305_03343 (Rho-related GTP-binding protein RhoC): involved in, ISS
- N305_03177: involved in, ISS

social behavior (biological process, GO:0035176)
- N305_09804: involved in, ISS

vocalization behavior (biological process, GO:0071625)
- N305_09804: involved in, ISS

wound healing, spreading of cells (biological process, GO:0044319)
- N305_03343: involved in, ISS
- N305_03177: involved in, ISS

Organism: Manacus vitellinus
